Compound: COBALT
Species: Homo sapiens
Database: DGIdb

Targets (11):
- CYP2E1 (cytochrome P450 family 2 subfamily E member 1): NCI
- CD2 (CD2 molecule): NCI
- HLA-A (major histocompatibility complex, class I, A): NCI
- HIF1A (hypoxia inducible factor 1 subunit alpha): NCI
- SLC11A1 (solute carrier family 11 member 1): NCI
- MAPK14 (mitogen-activated protein kinase 14): NCI
- ADA (adenosine deaminase): NCI
- A2M (alpha-2-macroglobulin): NCI
- CA2 (carbonic anhydrase 2): NCI
- MMP1 (matrix metallopeptidase 1): NCI
- BAX (BCL2 associated X, apoptosis regulator): NCI
